# AG-1288

Organism: Homo sapiens
Source: DGIdb

Targets (8):
- ALDH1A1 (aldehyde dehydrogenase 1 family member A1): DTC
- APEX1 (apurinic/apyrimidinic endodeoxyribonuclease 1): DTC
- EHMT2 (euchromatic histone lysine methyltransferase 2): DTC
- HPGD (15-hydroxyprostaglandin dehydrogenase): DTC
- MAPT (microtubule associated protein tau): DTC
- POLK (DNA polymerase kappa): DTC
- RECQL (RecQ like helicase): DTC
- VDR (vitamin D receptor): DTC
